Organism: Homo sapiens
Source: GenCC gene-disease validity submissions

Genes (1):
- CYP11A1 (cytochrome P450 family 11 subfamily A member 1): strong (autosomal recessive, Labcorp Genetics (formerly Invitae)) PMID:15507506 PMID:22435390; supportive (autosomal dominant, Orphanet) PMID:11502818 PMID:15507506; definitive (autosomal recessive, Natera)

Disease: Congenital adrenal insufficiency with 46, XY sex reversal OR 46,XY disorder of sex development-adrenal insufficiency due to CYP11A1 deficiency
Identifier: MONDO:0013400
